Transcription factor: ZNF703 (zinc finger protein 703)
Species: Homo sapiens
Database: ChEA3 tissue library, innate immunity
Content: genes co-expressed with the factor in samples of this tissue

Co-expressed genes (300):
RAB3IL1, FCGRT, ABHD17A, HOMER3, SLC2A8, GPX1, TPD52L2, TMEM51, BIN1, EEPD1, TFEB, SH3GL1, MIER2, TPBGL, RENBP, ABHD12, IER5L, FAM20C, TSPAN4, C8orf58, SLC10A3, EVA1B, RIN3, ADAT3, SH3TC1,
RCN3, TPRA1, RGS10, PWWP2B, ARHGAP4, ABHD16B, STAB1, KREMEN2, SHB, DPP7, GLMP, LMNA, VPS18, CLN6, PGAP3, METRNL, SEMA6B, BRI3, HS3ST1, PLA2G15, AMDHD2, NPC2, TESK1, TMEM37, ECM1,
CIROZ, CRYBB1, BLVRB, AP2S1, RNASE1, SSBP4, SCAMP4, CAPZB, THBD, RFNG, DUSP23, FAM151A, UAP1L1, ATOSB, HPCAL1, PPP4C, RNASET2, CARD19, IRAK1, SORBS3, SERTAD1, COL23A1, KLF16, C11orf68, SPNS1,
CLTA, CLEC3B, CHST13, TATDN2, ZNF579, SIRT2, STK40, P2RY11, STARD3, RNPEPL1, TNFRSF12A, MCRIP2, C3orf62, USF2, LGMN, MRO, ABI3, EXOC3, ADORA3, GHDC, CORO7, ADAP1, LYL1, DNASE2, SLC66A1,
TMUB1, OR2AT1P, ENG, MELTF, ZNF787, RAB32, MBD3, ARMC9, VEGFB, RALY, LY86, GYPC, VKORC1, PRELID3A, C1QA, AGAP3, TPCN1, MAP1S, TOLLIP, PHC2, BAX, ANAPC2, NCF4, SRA1, GRN,
CEMP1, PPP1R37, NBL1, CISD3, STAC3, BTBD6, CLEC11A, VAMP8, PMPCA, ARL8A, ABTB1, NOXA1, PLEKHM2, LZTS2, CMTM3, PRSS36, EFHD2, MPP1, LMF2, EMC10, PTDSS2, TRAPPC1, GNPTG, SGTA, RBM42,
RAB1B, PLOD3, CRYL1, TNFSF12-TNFSF13, STX1A, MAP2K2, PLEKHO2, NUDT14, DNASE1L1, RHBDD3, ZNF668, NENF, TMEM259, ST3GAL6, CNRIP1, BCL7B, OLFML3, EMP3, PHETA1, CHMP6, SLC2A4RG, TNFSF12, NAB2, RNF166, GABARAP,
ENTR1, SYT6, TMEM250, GPAA1, COMMD5, CD180, IGF1, DGAT1, LYPLA2, ARSA, TLE3, NRROS, SLC66A2, ADAP2, LTC4S, GGA1, HDAC10, LRFN4, PBDC1, FAM50A, PPP1R12C, HEXA, FAM78A, HSD17B14, SLC67A1-AS,
CTSF, TBXAS1, PITHD1, ULK3, EPN1, SLC67A1, IFFO1, TMEM86A, KCNQ1, CYBA, HPS1, AP1B1, HS1BP3, RP11-178C3.1, SERPINB6, SCAMP2, MAFB, ZFPM1, CTDSP1, RAB5C, AP5Z1, HEBP1, TNFRSF14, ARL6IP4, RP3-369A17.2,
NTAN1, ITGB5, HDAC11, B3GAT3, STX4, FXYD5, MAPK3, CFD, PLD3, RAB7B, CTU1, FAH, MXD4, TREML1, CPTP, LMTK1, CTDNEP1, CENPB, ANKH, FO538757.1, CAPNS1, LILRB5, COPRS, TRPM2, OSGIN1,
IGSF22, MZT2B, SLC7A8, RARA, SMOX, SMAD6, ARRB2, ZNF865, ZNF428, LAPTM5, ARF5, TSPAN15, TNFRSF1A, UBE2J2, LY96, AIFM3, ZNF503, PPAN, C5AR1, DEXI, ABCD1, UBAC1, SAT2, TMEM79, CAMK1,
PPIF, MPDU1, FTL, UBTD1, ZGLP1, SPI1, RASA4B, MSRB2, SNF8, UBXN11, HM13, MRPS2, REEP4, COMMD7, MCOLN1, GSTO1, PSCA, TPST2, DAGLB, ARRDC2, SIGIRR, EML3, MYO9B, RALA, NPEPL1
